Organism: Homo sapiens
Source: Enrichr library Rare Diseases GeneRIF Gene Lists
Set type: genes associated with a disease
Resource: https://www.ncbi.nlm.nih.gov/gene/about-generif

Genes (11):
- ARSB (arylsulfatase B)
- MCOLN1 (mucolipin TRP cation channel 1)
- PDIA2 (protein disulfide isomerase family A member 2)
- MIR95 (microRNA 95)
- SUMF1 (sulfatase modifying factor 1)
- TFEB (transcription factor EB)
- SUMF2 (sulfatase modifying factor 2)
- LMAN1 (lectin, mannose binding 1)
- IDS (iduronate 2-sulfatase)
- ERP44 (endoplasmic reticulum protein 44)
- ARSA (arylsulfatase A)

Gene set: Multiple sulfatase deficiency
